Majeed syndrome
Danio rerio, Alliance of Genome Resources disease annotations

An autoinflammatory disease characterized by characterized by chronic recurrent multifocal osteomyelitis (CRMO) and congenital dyserythropoietic anemia that has material basis in homozygous mutation in the LPIN2 gene on chromosome 18p11.

Identifier: DOID:0061224
Synonyms: chronic recurrent multifocal osteomyelitis 1, with congenital dyserythropoietic anemia, with or without neutrophilic dermatosis; Chronic recurrent multifocal osteomyelitis, congenital; Chronic Recurrent Multifocal Osteomyelitis, Congenital Dyserythropoietic Anemia, and Neutrophilic Dermatosis; chronic recurrent multifocal osteomyelitis-congenital dyserythropoietic anemia-neutrophilic dermatosis syndrome; Congenital dyserythropoietic anemia and chronic recurrent multifocal osteomyelitis; CRMO1
Parent terms: is a autosomal recessive disease; is a autoinflammatory disease; is a chronic recurrent multifocal osteomyelitis; is a congenital dyserythropoietic anemia
Evidence codes: IEA electronic annotation

Associated genes (1):
- lpin2 (lipin 2): implicated via orthology, IEA based on LPIN2 (Hsa)
